Relations of Homo sapiens CPVL in curated interaction databases, through Pathway Commons

CPVL interacts with ABCE1 (BioGRID) [PMID 25659154]; ABHD12 (IntAct/BioGRID) [PMID 28514442, 33961781]; ACBD3 (IntAct) [PMID 23572552]; ACTR1A (BioGRID) [PMID 33961781]; ACTR1B (BioGRID) [PMID 33961781]; AMBRA1 (BioGRID) [PMID 30166453]; ARHGEF9 (IntAct/BioGRID) [PMID 32203420]; ASB10 (BioGRID) [PMID 24337577]; ATAD5 (BioGRID) [PMID 21555454]; BAP1 (BioGRID) [PMID 35446349]; BRAF (IntAct/BioGRID) [PMID 32707033]; BRSK1 (IntAct/BioGRID) [PMID 32707033]; BTRC (BioGRID) [PMID 25900982]; C22orf23 (BioGRID) [PMID 33961781]; C9orf78 (BioGRID) [PMID 35241646]; CANX (BioGRID) [PMID 35271311]; CAPZA2 (BioGRID) [PMID 33961781]; CAPZB (BioGRID) [PMID 33961781, 35271311]; CCNF (BioGRID) [PMID 36114006]; CCP110 (IntAct) [PMID 35709258]; CDC20 (BioGRID) [PMID 23443559]; CDK5RAP2 (IntAct) [PMID 35709258]; CDKN1A (BioGRID) [PMID 23443559]; CEP128 (IntAct/BioGRID) [PMID 26638075]; CEP162 (IntAct/BioGRID) [PMID 26638075].
CPVL interacts with CEP57 (BioGRID) [PMID 23443559]; CIC (BioGRID) [PMID 29844126]; CLTC (IntAct/BioGRID) [PMID 26496610]; CNOT2 (BioGRID) [PMID 29395067]; COPB2 (BioGRID) [PMID 35271311]; CTNNBIP1 (IntAct/BioGRID) [PMID 17353931]; CUL3 (BioGRID) [PMID 35563538]; CYB5R3 (IntAct/BioGRID) [PMID 26186194, 28514442, 33961781]; DCTN1 (IntAct/BioGRID) [PMID 26638075]; DCTN2 (BioGRID) [PMID 33961781]; DCTN5 (BioGRID) [PMID 33961781]; DCTN6 (BioGRID) [PMID 33961781]; DNAJC14 (BioGRID) [PMID 26186194]; DUSP7 (BioGRID) [PMID 28675297]; DYNLT1 (BioGRID) [PMID 26638075]; EGFR (BioGRID) [PMID 24797263]; EGLN3 (BioGRID) [PMID 26972000]; ELF4 (IntAct/BioGRID) [PMID 35140242]; ERG (IntAct/BioGRID) [PMID 35140242]; ERLEC1 (IntAct/BioGRID) [PMID 22119785]; FAM162A (BioGRID) [PMID 26186194]; FBF1 (IntAct/BioGRID) [PMID 26638075]; FBXO6 (BioGRID) [PMID 22268729]; FGFR4 (IntAct/BioGRID) [PMID 35384245]; FHIP1B (IntAct) [PMID 34882091].
CPVL interacts with FXR2 (BioGRID) [PMID 29395067]; GLI2 (IntAct/BioGRID) [PMID 35140242]; GRHL1 (IntAct) [PMID 35013237]; GRK7 (IntAct/BioGRID) [PMID 32707033]; H2BC10 (IntAct/BioGRID) [PMID 25281560]; H2BC4 (IntAct/BioGRID) [PMID 25281560]; H2BC6 (IntAct/BioGRID) [PMID 25281560]; H2BC7 (IntAct/BioGRID) [PMID 25281560]; H2BC8 (IntAct/BioGRID) [PMID 25281560]; H3C1 (IntAct/BioGRID) [PMID 25281560]; H3C10 (IntAct/BioGRID) [PMID 25281560]; H3C11 (IntAct/BioGRID) [PMID 25281560]; H3C12 (IntAct/BioGRID) [PMID 25281560]; H3C2 (IntAct/BioGRID) [PMID 25281560]; H3C3 (IntAct/BioGRID) [PMID 25281560]; H3C4 (IntAct/BioGRID) [PMID 25281560]; H3C6 (IntAct/BioGRID) [PMID 25281560]; H3C7 (IntAct/BioGRID) [PMID 25281560]; H3C8 (IntAct/BioGRID) [PMID 25281560]; HDAC2 (BioGRID) [PMID 35271311]; HSCB (IntAct/BioGRID) [PMID 28380382]; HSD17B10 (IntAct/BioGRID) [PMID 29128334]; INKA1 (BioGRID) [PMID 33961781]; IRAK1 (IntAct/BioGRID) [PMID 32707033]; KATNIP (IntAct) [PMID 26714646].
CPVL interacts with KIAA1549 (BioGRID) [PMID 32707033]; KLF12 (IntAct/BioGRID) [PMID 35140242]; KLF16 (IntAct/BioGRID) [PMID 35140242]; KLF3 (IntAct/BioGRID) [PMID 35140242]; KLF8 (IntAct/BioGRID) [PMID 35140242]; KLF9 (IntAct/BioGRID) [PMID 35140242]; KSR2 (IntAct/BioGRID) [PMID 32707033]; L3MBTL3 (IntAct/BioGRID) [PMID 27705803]; LATS2 (IntAct/BioGRID) [PMID 24255178, 32707033]; LETMD1 (IntAct/BioGRID) [PMID 26186194, 28514442, 33961781]; LHX3 (IntAct/BioGRID) [PMID 35140242]; MAD2L2 (BioGRID) [PMID 30154076]; MANEA (BioGRID) [PMID 26186194]; MAP2K7 (IntAct/BioGRID) [PMID 32707033]; MAP3K3 (IntAct) [PMID 14743216]; MAP4K4 (BioGRID) [PMID 32640226]; MICU1 (BioGRID) [PMID 26186194]; MINK1 (IntAct/BioGRID) [PMID 32707033]; NAT14 (IntAct/BioGRID) [PMID 26186194, 28514442, 33961781]; NEXN (IntAct/BioGRID) [PMID 28514442, 33961781]; NR3C1 (BioGRID) [PMID 28611094, 31182584, 35124280]; NRBF2 (IntAct/BioGRID) [PMID 20562859]; NRBP2 (IntAct/BioGRID) [PMID 32707033]; NT5C3A (IntAct/BioGRID) [PMID 26186194, 28514442]; NUCB1 (BioGRID) [PMID 33961781].
CPVL interacts with OCIAD1 (IntAct/BioGRID) [PMID 26186194, 28514442, 32877691]; OTULIN (BioGRID) [PMID 37589075]; PAK6 (IntAct/BioGRID) [PMID 32707033]; PAX8 (IntAct/BioGRID) [PMID 35140242]; PAX9 (IntAct/BioGRID) [PMID 35140242]; PCGF2 (IntAct/BioGRID) [PMID 27705803]; PHACTR3 (IntAct/BioGRID) [PMID 28330616]; PHC2 (IntAct/BioGRID) [PMID 27705803]; PLRG1 (BioGRID) [PMID 17353931]; POC5 (IntAct) [PMID 35709258]; PPP1R13B (IntAct/BioGRID) [PMID 24366813]; PPP1R18 (BioGRID) [PMID 33961781]; PRKAG3 (IntAct/BioGRID) [PMID 32707033]; PRKCE (IntAct/BioGRID) [PMID 32707033]; PRKN (BioGRID) [PMID 35256949, 35509820]; PTK2B (IntAct/BioGRID) [PMID 32707033]; PTPN18 (BioGRID) [PMID 27432908]; PTPRE (IntAct/BioGRID) [PMID 27880917]; QSOX2 (BioGRID) [PMID 26186194, 33961781]; RASSF10 (IntAct/BioGRID) [PMID 24366813]; RECQL4 (BioGRID) [PMID 29229926]; RNF41 (BioGRID) [PMID 29560723]; RPS6KA5 (IntAct/BioGRID) [PMID 32707033]; RPS6KL1 (IntAct/BioGRID) [PMID 32707033]; SAR1B (BioGRID) [PMID 35271311].
CPVL interacts with SARNP (IntAct/BioGRID) [PMID 28514442]; SCRIB (BioGRID) [PMID 33961781]; SEC61B (BioGRID) [PMID 34079125]; SEPTIN11 (BioGRID) [PMID 35271311]; SEPTIN2 (BioGRID) [PMID 35271311]; SEPTIN7 (BioGRID) [PMID 35271311]; SEPTIN8 (BioGRID) [PMID 35271311]; SEPTIN9 (BioGRID) [PMID 35271311]; SNRK (IntAct/BioGRID) [PMID 32707033]; SOX5 (IntAct/BioGRID) [PMID 35140242]; SOX6 (IntAct/BioGRID) [PMID 35140242]; SP7 (IntAct/BioGRID) [PMID 35140242]; SRF (IntAct) [PMID 35016035]; SS18L2 (IntAct) [PMID 35016035]; SSH1 (BioGRID) [PMID 28675297]; STK24 (IntAct/BioGRID) [PMID 32707033]; STK25 (IntAct/BioGRID) [PMID 32707033]; TBC1D7 (BioGRID) [PMID 28561026]; TCTE1 (IntAct) [PMID 26638075]; TESK2 (IntAct/BioGRID) [PMID 32707033]; TGOLN2 (BioGRID) [PMID 35696571]; TLX3 (IntAct/BioGRID) [PMID 35140242]; TMEM177 (IntAct/BioGRID) [PMID 26186194, 28514442]; TNFRSF10A (IntAct/BioGRID) [PMID 30833792]; TNIK (IntAct/BioGRID) [PMID 32707033].
CPVL interacts with TNIP1 (BioGRID) [PMID 36898370]; TNRC6A (BioGRID) [PMID 29395067]; TOP3B (BioGRID) [PMID 35748872]; TP53BP2 (IntAct/BioGRID) [PMID 24366813]; TRAF2 (IntAct/BioGRID) [PMID 30561431]; TRAF3 (IntAct) [PMID 34591642]; TRIM67 (BioGRID) [PMID 36215168]; TSC1 (BioGRID) [PMID 28561026]; TSC22D4 (BioGRID) [PMID 26186194, 33961781]; TUBB4B (BioGRID) [PMID 35271311]; UBE2A (BioGRID) [PMID 28031328]; UBE2M (BioGRID) [PMID 28581483]; VRK1 (IntAct/BioGRID) [PMID 32707033]; WDR76 (BioGRID) [PMID 31353912]; WNK3 (IntAct/BioGRID) [PMID 32707033]; WWC1 (BioGRID) [PMID 28720576]; WWOX (BioGRID) [PMID 30619736]; YAP1 (IntAct/BioGRID) [PMID 24366813, 26933062]; ZMAT4 (BioGRID) [PMID 33961781]; ZRANB1 (BioGRID) [PMID 35944360]; ZUP1 (BioGRID) [PMID 29563501].